dCTP deaminase activity
Bos taurus, Gene Ontology annotations

Catalysis of the reaction: dCTP + H2O + H+ = dUTP + NH4+.

Identifier: GO:0008829
Parent terms: is a hydrolase activity, acting on carbon-nitrogen (but not peptide) bonds, in cyclic amidines; is a deaminase activity
Aspect: molecular function
Evidence codes: IEA electronic annotation

Genes annotated directly (1):
- CDADC1 (cytidine and dCMP deaminase domain containing 1): enables, IEA
